# RNA polymerase II transcription factor activity, TBP-class protein binding (GO:0001132)

Organism: Drosophila melanogaster
Source: FlyEnrichr library GO Molecular Function 2018
Set type: genes annotated to a Gene Ontology molecular function

Genes (9):
NC2alpha, NC2beta, Taf1, Taf12, Taf2, Tbp, TfIIA-L, TfIIA-S, TfIIA-S-2
